Organism: Homo sapiens
Source: Alliance of Genome Resources disease annotations
Evidence codes: IAGP association of genotype and phenotype

Associated genes (1):
- SETD2 (SET domain containing 2, histone lysine methyltransferase): implicated, IAGP

Disease: autosomal dominant intellectual developmental disorder 70
An autosomal dominant intellectual developmental disorder characterized by mild global developmental delay, moderately impaired intellectual disability with speech difficulties, and behavioral abnormalities that has material basis in a specific heterozygous missense mutation (R1740Q) in the SETD2 gene on chromosome 3p21.
Identifier: DOID:0061043
Synonyms: MRD70
Parent terms: is a autosomal dominant intellectual developmental disorder
